GO term: proton-transporting V-type ATPase complex
Species: Saccharomyces cerevisiae S288C
Database: Gene Ontology annotations
Description: A proton-transporting two-sector ATPase complex that couples ATP hydrolysis to the transport of protons across a concentration gradient. The resulting transmembrane electrochemical potential of H+ is used to drive a variety of (i) secondary active transport systems via H+-dependent symporters and antiporters and (ii) channel-mediated transport systems. The complex comprises a membrane sector (V0) that carries out proton transport and a cytoplasmic compartment sector (V1) that catalyzes ATP hydrolysis. V-type ATPases are found in the membranes of organelles such as vacuoles, endosomes, and lysosomes, and in the plasma membrane.
Identifier: GO:0033176
Synonyms: hydrogen-translocating V-type ATPase complex
Parent terms: is a proton-transporting two-sector ATPase complex; is a cation-transporting ATPase complex; is a ATPase complex
Child terms with annotated genes: vacuolar proton-transporting V-type ATPase complex (18); proton-transporting V-type ATPase, V0 domain (9); proton-transporting V-type ATPase, V1 domain (8)
Aspect: cellular component
Evidence codes: IPI physical interaction

Genes annotated directly (16):
- VMA5 (H(+)-transporting V1 sector ATPase subunit C): part of, IPI PMID:30910982
- STV1 (H(+)-transporting V0 sector ATPase subunit a): part of, IPI PMID:30910982
- YPR170W-B (uncharacterized protein): part of, IPI PMID:30910982
- VMA6 (H(+)-transporting V0 sector ATPase subunit d): part of, IPI PMID:30910982
- VMA13 (H(+)-transporting V1 sector ATPase subunit H): part of, IPI PMID:30910982
- VMA7 (H(+)-transporting V1 sector ATPase subunit F): part of, IPI PMID:30910982
- VMA2 (H(+)-transporting V1 sector ATPase subunit B): part of, IPI PMID:30910982
- VMA8 (H(+)-transporting V1 sector ATPase subunit D): part of, IPI PMID:30910982
- VMA10 (H(+)-transporting V1 sector ATPase subunit G): part of, IPI PMID:30910982
- VOA1 (Voa1p): part of, IPI PMID:30910982
- VMA3 (H(+)-transporting V0 sector ATPase subunit c): part of, IPI PMID:30910982
- VMA9 (H(+)-transporting V0 sector ATPase subunit e): part of, IPI PMID:30910982
- VMA1 (H(+)-transporting V1 sector ATPase subunit A): part of, IPI PMID:30910982
- VMA16 (H(+)-transporting V0 sector ATPase subunit c''): part of, IPI PMID:30910982
- VMA11 (H(+)-transporting V0 sector ATPase subunit c'): part of, IPI PMID:30910982
- VMA4 (H(+)-transporting V1 sector ATPase subunit E): part of, IPI PMID:30910982

Further genes annotated to more specific terms (2):
VMA22, VPH1
